GO term: endosome membrane
Species: Candida parapsilosis CDC317
Database: Gene Ontology annotations
Description: The lipid bilayer surrounding an endosome.
Identifier: GO:0010008
Synonyms: endosomal membrane
Parent terms: is a cytoplasmic vesicle membrane; is a bounding membrane of organelle; part of endosome
Child terms with annotated genes: late endosome membrane (1)
Aspect: cellular component
Evidence codes: IEA electronic annotation

Genes annotated directly (1):
- CPAR2_503830 (uncharacterized protein): located in, IEA

Further genes annotated to more specific terms (1):
- CPAR2_212950 (uncharacterized protein)
